Organism: Mus musculus
Source: Mouse Genome Informatics, Mammalian Phenotype annotations of single-gene genotypes

Genes whose perturbation gives this phenotype (3):
- Scn3b (sodium channel, voltage-gated, type III, beta): Scn3b<tm1a(KOMP)Wtsi>/Scn3b<tm1a(KOMP)Wtsi> PMID:25340873
- Mpv17 (MpV17 mitochondrial inner membrane protein): Mpv17/Mpv17 PMID:18818194
- Efemp2 (epidermal growth factor-containing fibulin-like extracellular matrix protein 2): Efemp2<tm1.1Chu>/Efemp2<tm1.1Chu> PMID:26178373

Further genes annotated to more specific terms (1):
- Fgfr2 (fibroblast growth factor receptor 2)

Phenotype: abnormal hypodermis muscle layer morphology
any structural anomaly of the skeletal muscle layer in the superficial fascia
Identifier: MP:0011157
Synonyms: abnormal hypodermal muscle layer morphology; abnormal panniculus carnosus morphology
Parent terms: is a abnormal skeletal muscle morphology; is a abnormal hypodermis morphology
Child terms with annotated genes: absent hypodermis muscle layer (1)
